# dilated cardiomyopathy 1D

Organism: Danio rerio
Source: Alliance of Genome Resources disease annotations
Evidence codes: IEA electronic annotation

A dilated cardiomyopathy that has material basis in mutation in the TNNT2 gene on chromosome 1q32.

Associated genes (4):
- tnnt2a (troponin T type 2a (cardiac)): implicated via orthology, IEA based on TNNT2 (Hsa), Tnnt2 (Mmu)
- tnnt2b (troponin T type 2b (cardiac)): implicated via orthology, IEA based on TNNT2 (Hsa), Tnnt2 (Mmu)
- tnnt2c (troponin T2c, cardiac): implicated via orthology, IEA based on TNNT2 (Hsa), Tnnt2 (Mmu)
- tnnt2e (troponin T2e, cardiac): implicated via orthology, IEA based on Tnnt2 (Mmu)

Identifier: DOID:0110426
Synonyms: CMD1D
Parent terms: is a autosomal dominant disease; is a dilated cardiomyopathy
